Compound: PD227670
Species: Homo sapiens
Database: Probes & Drugs

Targets (7):
- ALDH1A1 (aldehyde dehydrogenase 1 family member A1): biochemical pActivity 5.0
- FBXO3 (F-box protein 3): biochemical pActivity 4.65
- FTL (ferritin light chain): biochemical pActivity 4.5
- KMT2A (lysine methyltransferase 2A): biochemical pActivity 4.6
- MAPT (microtubule associated protein tau): biochemical pActivity 4.85
- MEN1 (menin 1): biochemical pActivity 4.6
- USP1 (ubiquitin specific peptidase 1): biochemical pActivity 7.23
